Kinase: TXK (TXK tyrosine kinase)
Organism: Homo sapiens
Source: KEA3, PhosphoSitePlus 2021 library
Content: substrates from PhosphoSitePlus

Substrates (1):
- TXK (TXK tyrosine kinase)
